Organism: Danio rerio
Source: Gene Ontology annotations
Aspect: biological process
Evidence codes: IBA biological aspect of ancestor

Genes annotated directly (1):
- tespa1 (thymocyte expressed, positive selection associated 1): involved in, IBA

GO term: TCR signalosome assembly
The aggregation, arrangement and bonding together of a set of components to form a TCR signalosome.
Identifier: GO:0036399
Synonyms: LAT signalosome assembly; linker for activation of T cells signalosome assembly
Parent terms: is a protein-containing complex assembly
